Organism: Arabidopsis thaliana
Source: Gene Ontology annotations
Aspect: cellular component
Evidence codes: IBA biological aspect of ancestor; IEA electronic annotation

Genes annotated directly (2):
- LST8-1 (Transducin/WD40 repeat-like superfamily protein): part of, IEA; IBA
- LST8-2 (Transducin/WD40 repeat-like superfamily protein): part of, IEA; IBA

GO term: TORC2 complex
A protein complex that contains at least TOR (target of rapamycin) and Rictor (rapamycin-insensitive companion of TOR), or orthologs of, in complex with other signaling components. Mediates the phosphorylation and activation of PKB (also called AKT). In Saccharomyces, the complex contains Avo1p, Avo2p, Tsc11p, Lst8p, Bit61p, Slm1p, Slm2p, and Tor2p.
Identifier: GO:0031932
Synonyms: rapamycin and nutrient-insensitive TOR complex; TOR complex 2; TORC 2 complex; TORC2
Parent terms: is a TOR complex
